Organism: Homo sapiens
Source: Harmonizome dataset PFOCR Pathway Figure Associations 2023
Set type: pathway

Genes (8):
SOX2 SOX3 OLIG2 ISL1 ISL2 SOX1 IRX3 SOX21

Gene list: PMC2605486__F4
Olig2 and the transcription factor network controlling motor neuron differentiation (Pathway Figure Optical Character Recognition, )
Study: PMC2605486
Link: https://pfocr.wikipathways.org/figures/PMC2605486__F4.html
